Organism: Bos taurus
Source: Gene Ontology annotations
Aspect: molecular function
Evidence codes: IBA biological aspect of ancestor; IEA electronic annotation; ISS sequence or structural similarity

Genes annotated directly (9):
- TLR9 (toll like receptor 9): enables, IEA; ISS
- MBD2 (methyl-CpG binding domain protein 2): enables, IEA
- DHX9 (DExH-box helicase 9): enables, IEA
- AGO2 (argonaute RISC catalytic component 2): enables, IEA; ISS
- PRKRA (protein activator of interferon induced protein kinase EIF2AK2): enables, IBA
- TARBP2 (TARBP2 subunit of RISC loading complex): enables, IEA; ISS; IBA
- TLR7 (toll like receptor 7): enables, IEA
- ARB2A (ARB2 cotranscriptional regulator A): contributes to, IBA
- ARB2B (ARB2 cotranscriptional regulator A): contributes to, IBA

GO term: siRNA binding
Binding to a small interfering RNA, a 21-23 nucleotide RNA that is processed from double stranded RNA (dsRNA) by an RNAse enzyme.
Identifier: GO:0035197
Synonyms: small interfering RNA binding
Parent terms: is a regulatory RNA binding
